Organism: Rattus norvegicus
Source: miEAA, miRWalk GO mature

microRNAs (6):
- rno-miR-9a-5p
- rno-miR-208a-3p
- rno-miR-222-3p
- rno-miR-145-5p
- rno-miR-31a-5p
- rno-miR-221-3p

microRNA set: GO0045736 negative regulation of cyclin dependent protein kinase activity
